Organism: Homo sapiens
Source: Enrichr library ProteomicsDB 2020
Set type: proteins with high abundance in a cell line or tissue by mass spectrometry
Resource: https://www.proteomicsdb.org/

Genes (138):
ADAT1, ADK, AFAP1L2, AHDC1, AHR, AHSA1, AMOTL2, ANGEL2, ANK2, ARHGAP39, ASB9, ATN1, BARD1, BCL7B, BCOR, CALU, CAPG, CAPN2, CASZ1, CBFA2T2, CDA, CDC42EP1, CDKN1A, CFL2, CLIC1,
CPA4, CSPP1, CSRP1, DYNLT3, E2F3, ECHDC3, EFEMP1, EIF4H, EPC1, EPG5, EVI5, FAAP100, FAIM, FBXL18, FBXO11, FCER1G, FIG4, FLNC, FOSL2, GALNT10, GLRX3, GSTM2, GSTM4, GTF2H5, GTF2IRD1,
HAPLN1, HDGF, HMGA2, HSPB6, IQGAP3, ITGB8, JUND, KDM6A, LARP6, LATS1, LGALS1, LMTK2, LYST, MANSC1, MATN2, MICALL2, MKRN1, MPLKIP, MPRIP, MTPN, MXRA7, MYL6, MYL6B, NAMPT, NDEL1,
NEDD8, NME2, NUDT5, OGFRL1, P3H2, PEA15, PGM5, PHF12, PHF21A, PHLDA3, PLAU, PLIN3, PLXNA2, PMS2P11, POLI, PPA1, PPIA, PPP1R35, PPP2R3A, PRKAG2, PUS7L, RALGPS2, RCN3, REST, RGL2,
RUFY2, S100A4, SELENOM, SENP6, SERPINB2, SERPINE1, SH3BGRL3, SIK2, SNCG, SNX14, SREBF2, SRI, SSBP1, TAGLN2, TBX3, TCEAL1, TFPI, TGM2, TIMP2, TMSB10, TMSB4X, TNC, TNRC18, TNRC6C, TPCN1,
TRERF1, TRIP6, TRMT13, TSC22D2, TTC21B, USP40, VIM, WWC3, WWTR1, YWHAQ, ZBTB2, ZHX3, ZYX

Gene list: Lung HOP-92 BTO:0004085 HOP92 NCI60
